Organism: Homo sapiens
Source: Gene Ontology annotations
Aspect: biological process
Further genes annotated only to more specific terms: 495
Evidence codes: IEA electronic annotation; NAS non-traceable author statement; TAS traceable author statement

Genes annotated directly (3):
- EDN1 (endothelin 1): involved in, TAS PMID:16820593
- TOLLIP (toll interacting protein): involved in, NAS PMID:11441107
- ZNF3 (zinc finger protein 3): involved in, NAS PMID:2288909

Genes annotated directly: involved in, IEA (8):
- CD48 (CD48 molecule)
- CLEC7A (C-type lectin domain containing 7A)
- IFNB1 (interferon beta 1)
- KIT (KIT proto-oncogene, receptor tyrosine kinase)
- PREX1 (phosphatidylinositol-3,4,5-trisphosphate dependent Rac exchange factor 1)
- RASGRP1 (RAS guanyl releasing protein 1)
- SLAMF1
- TLR4 (toll like receptor 4)

GO term: leukocyte activation
A change in morphology and behavior of a leukocyte resulting from exposure to a specific antigen, mitogen, cytokine, cellular ligand, or soluble factor.
Identifier: GO:0045321
Synonyms: immune cell activation; leucocyte activation
Parent terms: is a cell activation; is a immune system process
Child terms with annotated genes: follicular dendritic cell activation (1); leukocyte activation involved in inflammatory response (33); plasmacytoid dendritic cell activation (3); myeloid leukocyte activation (127); leukocyte activation involved in immune response (176); lymphocyte activation (399); leukocyte adhesive activation (2)
